GO term: negative regulation of constitutive secretory pathway
Species: Sus scrofa
Database: Gene Ontology annotations
Description: Any process that stops, prevents or reduces the frequency, rate or extent of constitutive secretory pathway.
Identifier: GO:1903434
Synonyms: down regulation of constitutive secretory pathway; down-regulation of constitutive secretory pathway; downregulation of constitutive secretory pathway
Parent terms: is a negative regulation of exocytosis; is a regulation of constitutive secretory pathway
Regulates: negatively regulates constitutive secretory pathway
Aspect: biological process
Evidence codes: IEA electronic annotation

Genes annotated directly (1):
- RAB33B (RAB33B, member RAS oncogene family): involved in, IEA
